Organism: Homo sapiens
Source: Enrichr library PhenGenI Association 2021
Set type: genes mapped to variants associated with a trait
Resource: https://www.ncbi.nlm.nih.gov/gap/phegeni

Genes (33):
ACTG1P13, ANO1, AUTS2, BMP2, BSN, CDHR3, COL8A1, DACH2, EFEMP1, FAR1, FGF3, FGFR2, FUT2, HCG27, HLA-C, HLA-DQA1, HLA-DRB1, HMGN2P36, ISL1, KCNS2, LINC00923, LINC01376, MIR4757, MIR8062, MKX,
NIPAL2, PLG, RAB18, RPS10P12, SLC25A39, SPATA8, TBX1, WDPCP

Gene set: Otitis
